Organism: Homo sapiens
Source: Enrichr library Rummagene transcription factors
Set type: gene sets mined from supplementary tables of open-access papers
Resource: https://rummagene.com/

Genes (96):
- ABCC8 (ATP binding cassette subfamily C member 8)
- ACP5 (acid phosphatase 5, tartrate resistant)
- ADRA1A (adrenoceptor alpha 1A)
- ADRA1D (adrenoceptor alpha 1D)
- ADRA2A (adrenoceptor alpha 2A)
- AGTR1 (angiotensin II receptor type 1)
- ANK1 (ankyrin 1)
- ASIC2 (acid sensing ion channel subunit 2)
- BDKRB1 (bradykinin receptor B1)
- C1QL4 (complement C1q like 4)
- CACNA1I (calcium voltage-gated channel subunit alpha1 I)
- CALCA (calcitonin related polypeptide alpha)
- CALCR (calcitonin receptor)
- CAMK1G (calcium/calmodulin dependent protein kinase IG)
- CCKAR (cholecystokinin A receptor)
- CCKBR (cholecystokinin B receptor)
- CCR6 (C-C motif chemokine receptor 6)
- CD22 (CD22 molecule)
- CD300A (CD300a molecule)
- CDH22 (cadherin 22)
- CHRNA9 (cholinergic receptor nicotinic alpha 9 subunit)
- CNGA1 (cyclic nucleotide gated channel subunit alpha 1)
- CSMD1 (CUB and Sushi multiple domains 1)
- CXCL14 (C-X-C motif chemokine ligand 14)
- CYSLTR1 (cysteinyl leukotriene receptor 1)
- DHH (desert hedgehog signaling molecule)
- DIO3 (iodothyronine deiodinase 3)
- DLGAP2 (DLG associated protein 2)
- DUOX2 (dual oxidase 2)
- F2RL2 (coagulation factor II thrombin receptor like 2)
- FGA (fibrinogen alpha chain)
- FGB (fibrinogen beta chain)
- GABRE (gamma-aminobutyric acid type A receptor subunit epsilon)
- GATA5 (GATA binding protein 5)
- GFRA3 (GDNF family receptor alpha 3)
- GPR83 (G protein-coupled receptor 83)
- GPR84 (G protein-coupled receptor 84)
- GRID2 (glutamate ionotropic receptor delta type subunit 2)
- GRIK1 (glutamate ionotropic receptor kainate type subunit 1)
- HAPLN3 (hyaluronan and proteoglycan link protein 3)
- HLA-DQA1 (major histocompatibility complex, class II, DQ alpha 1)
- HLA-DQA2 (major histocompatibility complex, class II, DQ alpha 2)
- HLA-DQB1 (major histocompatibility complex, class II, DQ beta 1)
- HLA-DQB2 (major histocompatibility complex, class II, DQ beta 2)
- HOXD1 (homeobox D1)
- HS3ST2 (heparan sulfate-glucosamine 3-sulfotransferase 2)
- HTR2B (5-hydroxytryptamine receptor 2B)
- IL1RAPL2 (interleukin 1 receptor accessory protein like 2)
- KCNA1 (potassium voltage-gated channel subfamily A member 1)
- KCNH6 (potassium voltage-gated channel subfamily H member 6)
- KCNJ9 (potassium inwardly rectifying channel subfamily J member 9)
- LMO1 (LIM domain only 1)
- NPFFR1 (neuropeptide FF receptor 1)
- NPPC (natriuretic peptide C)
- NPY4R (neuropeptide Y receptor Y4)
- NPY4R2 (neuropeptide Y receptor Y4-2)
- OR10AD1 (olfactory receptor family 10 subfamily AD member 1)
- OR13C9 (olfactory receptor family 13 subfamily C member 9)
- OR51E1 (olfactory receptor family 51 subfamily E member 1)
- OR51E2 (olfactory receptor family 51 subfamily E member 2)
- OR52K1 (olfactory receptor family 52 subfamily K member 1)
- OR52K2 (olfactory receptor family 52 subfamily K member 2)
- OR6B1 (olfactory receptor family 6 subfamily B member 1)
- P2RX2 (purinergic receptor P2X 2)
- PCDH8 (protocadherin 8)
- PDE5A (phosphodiesterase 5A)
- PDYN (prodynorphin)
- PNOC (prepronociceptin)
- PRDM6 (PR/SET domain 6)
- PRKG2 (protein kinase cGMP-dependent 2)
- PRND (prion like protein doppel)
- PTGER3 (prostaglandin E receptor 3)
- PYGM (glycogen phosphorylase, muscle associated)
- RAC2 (Rac family small GTPase 2)
- RBFOX3 (RNA binding fox-1 homolog 3)
- RSPO2 (R-spondin 2)
- RXFP1 (relaxin family peptide receptor 1)
- SLC24A4 (solute carrier family 24 member 4)
- SLC4A1 (solute carrier family 4 member 1 (Diego blood group))
- SLC6A3 (solute carrier family 6 member 3)
- SSTR1 (somatostatin receptor 1)
- SSTR4 (somatostatin receptor 4)
- STRA6 (signaling receptor and transporter of retinol STRA6)
- SYT6 (synaptotagmin 6)
- SYT9 (synaptotagmin 9)
- TNFRSF9 (TNF receptor superfamily member 9)
- TRHDE (thyrotropin releasing hormone degrading enzyme)
- TRPC5 (transient receptor potential cation channel subfamily C member 5)
- TRPM2 (transient receptor potential cation channel subfamily M member 2)
- TRPV6 (transient receptor potential cation channel subfamily V member 6)
- USH2A (usherin)
- VIPR2 (vasoactive intestinal peptide receptor 2)
- WNT2B (Wnt family member 2B)
- WNT3A (Wnt family member 3A)
- WSCD2 (WSC domain sialate O sulfotransferase 2)
- ZAP70 (zeta chain of T cell receptor associated protein kinase 70)

Gene list: PMC7029484-13041 2020 561 MOESM3 ESM.xlsx-Table S8-Table S8 The Extracted Upregulated Genes In SBMA-MNs In GSEA AR
Study: PMC7029484
